Disease: breast adenocarcinoma
Species: Drosophila melanogaster
Database: Alliance of Genome Resources disease annotations
Description: A breast carcinoma that originates in the milk ducts and/or lobules (glandular tissue) of the breast.
Identifier: DOID:3458
Synonyms: adenocarcinoma of breast; adenocarcinoma of the breast; mammary adenocarcinoma
Parent terms: is a adenocarcinoma; is a breast carcinoma
Child terms with annotated genes: mammary Paget's disease (1)
Evidence codes: IEA electronic annotation

Associated genes (10):
- btl (breathless): implicated via orthology, IEA based on FGFR3 (Hsa)
- Cat (Catalase): marker via orthology, IEA based on CAT (Hsa)
- CatB (Catalase B): marker via orthology, IEA based on CAT (Hsa)
- CycE (Cyclin E): implicated via orthology, IEA based on CCNE1 (Hsa)
- htl (heartless): implicated via orthology, IEA based on FGFR3 (Hsa)
- ksr (kinase suppressor of ras): implicated via orthology, IEA based on KSR1 (Hsa)
- Muc11A (Mucin 11A): marker via orthology, IEA based on MUC1 (Hsa)
- Muc12Ea (Mucin 12Ea): marker via orthology, IEA based on MUC1 (Hsa)
- spo (spook): marker via orthology, IEA based on Cyp1b1 (Rno)
- spok (spookier): marker via orthology, IEA based on Cyp1b1 (Rno)

Further genes annotated to more specific terms (1):
Egfr
